Set: lymphoproliferation
Species: Homo sapiens
Database: Harmonizome dataset GeneRIF Biological Term Annotations
Set type: biological term
Association: gene-biological term associations from literature-supported statements describing functions of genes
Measurement: association by literature curation

Genes (16):
- GCSAM (germinal center associated signaling and motility)
- ZHX2 (zinc fingers and homeoboxes 2)
- ITK (IL2 inducible T cell kinase)
- TLR4 (toll like receptor 4)
- TNFSF13B (TNF superfamily member 13b)
- MMP9 (matrix metallopeptidase 9)
- PIK3R1 (phosphoinositide-3-kinase regulatory subunit 1)
- CORO1A (coronin 1A)
- IFNL3 (interferon lambda 3)
- CR2 (complement C3d receptor 2)
- TNFRSF13B (TNF receptor superfamily member 13B)
- FASLG (Fas ligand)
- CD27 (CD27 molecule)
- IL15RA (interleukin 15 receptor subunit alpha)
- SYK (spleen associated tyrosine kinase)
- LAT (linker for activation of T cells)
